Organism: Homo sapiens
Source: miEAA, NPInter precursor

microRNAs (1):
hsa-mir-6807

microRNA set: NONHSAG043786
